# negative regulation of cell death (GO:0060548)

Organism: Drosophila melanogaster
Source: FlyEnrichr library GO Biological Process 2018
Set type: genes annotated to a Gene Ontology biological process

Genes (29):
- Met (Methoprene-tolerant)
- htk (hat-trick)
- Akt (Akt kinase)
- CG17349 (uncharacterized protein)
- Pink1 (PTEN-induced putative kinase 1)
- Atg7 (Autophagy-related 7)
- pAbp (poly(A) binding protein)
- gce (germ cell-expressed bHLH-PAS)
- Dredd (Death related ced-3/Nedd2-like caspase)
- fzy (fizzy)
- Aatf (Apoptosis antagonizing transcription factor)
- tefu (telomere fusion)
- velo (veloren)
- sas (stranded at second)
- Ccn (Ccn)
- Appl (beta amyloid protein precursor-like)
- Aldh (Aldehyde dehydrogenase)
- Lrrk (Leucine-rich repeat kinase)
- Tie (Tie-like receptor tyrosine kinase)
- BI-1 (Bax Inhibitor-1)
- tau (tau)
- aux (auxilin)
- POSH (Plenty of SH3s)
- Drep2 (DNA fragmentation factor-related protein 2)
- ix (intersex)
- fkh (fork head)
- CG15120 (uncharacterized protein)
- Pvf1 (PDGF- and VEGF-related factor 1)
- futsch (futsch)
